nucleosome binding
Homo sapiens, Gene Ontology annotations

Binding to a nucleosome, a complex comprised of DNA wound around a multisubunit core and associated proteins, which forms the primary packing unit of DNA into higher order structures.

Identifier: GO:0031491
Parent terms: is a chromatin binding; is a protein-containing complex binding
Child terms with annotated genes: nucleosomal DNA binding (41)
Aspect: molecular function
Evidence codes: IBA biological aspect of ancestor; IDA direct assay; IEA electronic annotation; IMP mutant phenotype; IPI physical interaction; ISS sequence or structural similarity; NAS non-traceable author statement

Genes annotated directly (27):
- DNTTIP1 (deoxynucleotidyltransferase terminal interacting protein 1): enables, IDA PMID:25653165
- MLLT6 (MLLT6, PHD finger containing): enables, IDA PMID:26439302; IEA
- RNF168 (ring finger protein 168): enables, IDA PMID:22742833; IBA
- PARP2 (poly(ADP-ribose) polymerase 2): enables, IDA PMID:32939087; IEA
- MPO (myeloperoxidase): enables, IDA PMID:40963017
- RNF169 (ring finger protein 169): enables, IDA PMID:22742833; IBA
- RAD51 (RAD51 recombinase): enables, IDA PMID:38509361
- HP1BP3 (heterochromatin protein 1 binding protein 3): enables, IDA PMID:20042602; IBA
- PARP1 (poly(ADP-ribose) polymerase 1): enables, IDA PMID:15607977; IDA PMID:31848352; IEA
- SMARCA1 (SNF2 related chromatin remodeling ATPase 1): enables, IEA
- CHD1L (chromodomain helicase DNA binding protein 1 like): enables, IDA PMID:33357431; IDA PMID:34210977; IDA PMID:34486521
- EZH2 (enhancer of zeste 2 polycomb repressive complex 2 subunit): enables, IDA PMID:33479123; IEA
- CFDP1 (chromatin remodeling protein CFDP1): enables, IEA
- PWWP3A (PWWP domain containing 3A, DNA repair factor): enables, IDA PMID:20347427; IBA
- EZH1 (enhancer of zeste 1 polycomb repressive complex 2 subunit): enables, IMP PMID:33514705; IEA
- MLLT10 (MLLT10 histone lysine methyltransferase DOT1L cofactor): enables, IDA PMID:26439302; IEA
- RCC1 (regulator of chromosome condensation 1): enables, IMP PMID:20347844
- RNF4 (ring finger protein 4): enables, ISS
- SAP30L (SAP30 like): enables, IDA PMID:19015240
- CGAS (cyclic GMP-AMP synthase): enables, IDA PMID:32911482; IDA PMID:32912999; IDA PMID:33051594; IEA
- H1-0 (H1.0 linker histone): enables, IPI with UniProtKB:P04908, H2BC11, UniProtKB:P62805, UniProtKB:P68431 PMID:35377618
- L3MBTL1 (L3MBTL histone methyl-lysine binding protein 1): enables, IDA PMID:17540172
- NAP1L4 (nucleosome assembly protein 1 like 4): enables, IDA PMID:9325046
- NOC2L (NOC2 like nucleolar associated transcriptional repressor): enables, IDA PMID:16322561
- GLYR1 (glyoxylate reductase 1 homolog): enables, IDA PMID:29759984; IBA
- SMARCA5 (SNF2 related chromatin remodeling ATPase 5): enables, IEA
- SIRT6 (sirtuin 6): enables, IDA PMID:23892288; IDA PMID:33067423; IMP PMID:33067423

Genes annotated directly: contributes to, IBA (5):
ARID1A, CABIN1, HIRA, EED, ARID1B

Genes annotated directly: enables, IBA (5):
- SUPT6H (SPT6 homolog, histone chaperone and transcription elongation factor)
- SSRP1 (structure specific recognition protein 1)
- SUPT16H (SPT16 homolog, facilitates chromatin remodeling subunit)
- ZNHIT1 (zinc finger HIT-type containing 1)
- ACTR6 (actin related protein 6)

Complexes and other annotated entities (8):
- Histone-lysine N-methyltransferase complex, KMT2D variant: enables, NAS PMID:31804488
- Histone-lysine N-methyltransferase complex, KMT2A variant: enables, NAS PMID:31804488
- Histone-lysine N-methyltransferase complex, KMT2B variant: enables, NAS PMID:31804488
- Histone-lysine N-methyltransferase complex, SET1B variant: enables, NAS PMID:31804488
- Histone-lysine N-methyltransferase complex, KMT2C variant: enables, NAS PMID:31804488
- RSF complex: enables, IPI PMID:12972596
- PCAF histone acetylase complex: enables, NAS PMID:9674425
- Histone-lysine N-methyltransferase complex, SET1A variant: enables, NAS PMID:31804488

Further genes annotated to more specific terms (39):
VRK1, MTA2, HMGN1, SMARCE1, HMGN3, H1-1, H1-2, H1-3, H3-5, MACROH2A1, H1-10, H3-3A, SMARCC1, H2AZ1, ACTL6A, HMGN4, H1-6, H1-9P, H1-7, H1-4, HNRNPC, HDAC2, HMGN2, H3Y1, GATAD2B,
H1-8, HDAC1, RBBP4, HMGA2, MBD3, SMARCD2, SMARCA4, CHD4, SMARCB1, MBD2, SMARCC2, HMGN5, ACTB, H1-5
